# ATG2A

Organism: Homo sapiens
Source: miEAA, miRTarBase mature

microRNAs (65):
- hsa-miR-93-5p
- hsa-miR-215-5p
- hsa-miR-1233-3p
- hsa-miR-519d-3p
- hsa-miR-4653-3p
- hsa-miR-4717-3p
- hsa-miR-1276
- hsa-miR-6798-5p
- hsa-miR-3692-3p
- hsa-miR-550b-2-5p
- hsa-miR-7973
- hsa-miR-6501-3p
- hsa-miR-5190
- hsa-miR-4276
- hsa-miR-3064-5p
- hsa-miR-885-3p
- hsa-miR-6816-5p
- hsa-miR-20b-5p
- hsa-miR-7703
- hsa-miR-6808-3p
- hsa-miR-198
- hsa-miR-139-3p
- hsa-miR-17-5p
- hsa-miR-6779-3p
- hsa-miR-192-5p
- hsa-miR-1227-3p
- hsa-miR-488-5p
- hsa-miR-4286
- hsa-miR-3180
- hsa-miR-3196
- hsa-miR-6504-5p
- hsa-miR-4488
- hsa-miR-7974
- hsa-miR-6720-5p
- hsa-miR-4687-3p
- hsa-miR-7151-3p
- hsa-miR-892b
- hsa-miR-766-3p
- hsa-miR-4758-3p
- hsa-miR-370-5p
- hsa-miR-4697-5p
- hsa-miR-376a-3p
- hsa-miR-4793-3p
- hsa-miR-3175
- hsa-miR-6849-3p
- hsa-miR-7150
- hsa-miR-6805-5p
- hsa-miR-3180-3p
- hsa-miR-146b-3p
- hsa-miR-1237-5p
- hsa-miR-376b-3p
- hsa-miR-6512-3p
- hsa-miR-1193
- hsa-miR-4323
- hsa-miR-4802-3p
- hsa-miR-20a-5p
- hsa-miR-4252
- hsa-miR-1914-5p
- hsa-miR-4760-3p
- hsa-miR-3688-3p
- hsa-miR-508-5p
- hsa-miR-6801-5p
- hsa-miR-4504
- hsa-miR-6514-5p
- hsa-miR-106b-5p
